Organism: Homo sapiens
Source: Enrichr library Rare Diseases AutoRIF Gene Lists
Set type: genes associated with a disease
Resource: https://amp.pharm.mssm.edu/geneshot/

Genes (176):
EBP DBI NAV1 INA KCNV2 FGFR3 HRC TCF3 CHN1 KY TYR ITK TRIO SOCS2 MCPH1 CARS1 GAN COL2A1 MMP2 NF1 GLRB ALG9 WNT2 PAX6 TIMP1
EFNB2 C2 DHDH NPL LMX1B SYT3 TNNT1 AAAS SHANK3 CUL7 ANG CLCN7 CAD BLK NMS MIF TF FRMD7 RAN CA12 DST NPS UNC80 NTRK2 PTER
BAD AXL HPS1 SCN4A ATM COL11A2 MT-ND5 COL11A1 HGD VIP ROBO3 GABRA1 COIL CRB1 RPE TRO OSTM1 NODAL CPT1C MAL SP2 UNC79 CTNS TTPA INHA
RS1 EVC2 ST7 MOS SERPINA3 SALL4 COL18A1 TNF CACNA1F PLXNC1 ADCYAP1 SAG IDS NES UNG SKI PAM PCNA STAR FZD4 CREBBP GK PMM2 LRP2 GET1
AFP ERG GMPPB EFNB1 CRH BRCA1 NRG1 BSG GAL GALE TYRP1 LUM COL9A1 TIMP2 GMPPA REN BOLL TBP AIDA FOXL2 IL1B GSC OCA2 ABR ARC
RET PORCN KIF21A TG NR2E3 CCN2 SYT5 NALCN PGD PRKN RHO KERA FGFR2 HP CLCN1 CHIA TCIRG1 TFPT INS JAG1 UBE2A PDF LMLN ACD ABO
TST RDH13 TSC2 CXCR4 PKD1 MUSK SELENOM F5 SCT STS DPT POMC MLN CLC HPS3 NPY1R SRF AMN POLE SURF1 KARS1 BRAT1 IL10RA MGST2 TSC1
VEGFA

Gene set: Esotropia
